CXXC5 (Homo sapiens): relations recorded in MSigDB transcription factor motif sets

CXXC5 has its expression controlled by EGR1; EGR2; EGR3; ESRRA; FOXF2; FOXJ1; FOXL1; FOXO1; FOXO4; GATA4; GTF3A; HAND1; IL10; KAT2B; LEF1; MAF; MAZ; MEIS1; PAX4; PITX2; POU3F2; POU6F1; RFX1; RORA; SP1.
CXXC5 has its expression controlled by SPI1; STAT1; STAT2; TCF3; TFAP2A; TFAP2C; TGIF1; ZEB1; ZIC1; ZIC2; ZIC3.